# Granulocytes, Yolk sac

Organism: Homo sapiens
Source: singleCellBase
Tissue: Yolk sac

Markers, PMID 32499656 (3):
- CD33 (CD33 molecule)
- CEACAM8 (CEA cell adhesion molecule 8)
- PTPRC (protein tyrosine phosphatase receptor type C)

Papers: Deciphering human macrophage development at single-cell resolution
